# protein-containing complex

Organism: Candida dubliniensis CD36
Source: Gene Ontology annotations
Aspect: cellular component
Further genes annotated only to more specific terms: 360
Evidence codes: IEA electronic annotation

A stable assembly of two or more macromolecules, i.e. proteins, nucleic acids, carbohydrates or lipids, in which at least one component is a protein and the constituent parts function together.

Genes annotated directly (1):
- CD36_87040 (uncharacterized protein): part of, IEA

Identifier: GO:0032991
Synonyms: macromolecular complex; macromolecule complex; protein containing complex
Parent terms: is a cellular_component
Child terms with annotated genes: origin recognition complex (3); gamma-tubulin complex (4); inner kinetochore (3); outer kinetochore (7); Prp19 complex (4); transcription regulator complex (10); proteasome regulatory particle (5); eukaryotic translation initiation factor 3 complex (8); microtubule associated complex (4); cohesin complex (2); proteasome regulatory particle, lid subcomplex (1); prefoldin complex (1); myosin complex (4); proteasome accessory complex (5); septin complex (3); Ndc80 complex (1); Mis6-Sim4 complex (2); mismatch repair complex (3); protein-DNA complex (15); TSC1-TSC2 complex (1); Seh1-associated complex (5); eisosome filament (1); GATOR2 complex (5); NVT complex (2); FAR/SIP/STRIPAK complex (1); Shu complex (1); membrane protein complex (54); mitochondrial protein-containing complex (3); respiratory chain complex (8); vesicle tethering complex (5); TTT Hsp90 cochaperone complex (3); Sm-like protein family complex (13); nuclear protein-containing complex (111); endoplasmic reticulum protein-containing complex (3); intracellular protein-containing complex (79); enzyme activator complex (1); catalytic complex (135); GATOR1 complex (1); bub1-bub3 complex (1); Mcs4 RR-MAPKKK complex (3); transporter complex (23); ribonucleoprotein complex (93)
